RNA methyltransferase activity
Candida parapsilosis CDC317, Gene Ontology annotations

Catalysis of the transfer of a methyl group from a donor to a nucleoside residue in an RNA molecule.

Identifier: GO:0008173
Parent terms: is a methyltransferase activity; is a catalytic activity, acting on RNA
Child terms with annotated genes: tRNA methyltransferase activity (3); rRNA methyltransferase activity (2); RNA cap trimethylguanosine synthase activity (1)
Aspect: molecular function
Evidence codes: IEA electronic annotation

Genes annotated directly: enables, IEA (7):
- CPAR2_202170 (rRNA (cytosine-C5-)-methyltransferase)
- CPAR2_205180 (tRNA (cytosine-5-)-methyltransferase)
- CPAR2_209610 (uncharacterized protein)
- CPAR2_403810 (tRNA (guanosine(18)-2'-O)-methyltransferase)
- CPAR2_800710 (rRNA (cytosine-C5-)-methyltransferase)
- CPAR2_801910 (uncharacterized protein)
- TRM2 (Trm2p)

Further genes annotated to more specific terms (6):
- CPAR2_105030 (RNA methyltransferase)
- CPAR2_407650 (tRNA (guanine(9)-N(1))-methyltransferase)
- CPAR2_807780 (tRNA methyltransferase)
- DIM1 (putative dimethyladenosine transferase)
- RRP8 (25S rRNA (adenine645-N1)-methyltransferase)
- TRM1 (tRNA (guanine26-N2)-dimethyltransferase)
